integrin alpha4-beta7 complex
Homo sapiens, Harmonizome dataset COMPARTMENTS Text-mining Protein Localization Evidence Scores

An integrin complex that comprises one alpha4 subunit and one beta7 subunit. (Gene Ontology, GO_0034669)

Set type: cellular component
Association: protein-cellular component associations from automated text-mining of biomedical literature
Measurement: association by text-mining

Genes (41):
MADCAM1, SELL, ITGA4, VCAM1, TK1, TMLHE, SELE, HECA, ITGAE, NKX2-3, CNST, CD4, CCR7, CD79A, ICAM1, SELP, GPR17, FN1, CCL25, FUT7, CCR3, CXCR3, ITGAX, CXCR2, NEDD9,
CCR2, SLCO1B3, CCR5, OR10A4, CCR6, CXCL12, ICAM2, CCL19, CYP2C9, SLCO1B1, IL7R, MDC1, RAG2, ICAM3, ITGB7, SELPLG
